monocyte activation
Bos taurus, Gene Ontology annotations

The change in morphology and behavior of a monocyte resulting from exposure to a cytokine, chemokine, cellular ligand, or soluble factor.

Identifier: GO:0042117
Parent terms: is a myeloid leukocyte activation
Child terms with annotated genes: monocyte activation involved in immune response (1)
Aspect: biological process
Evidence codes: IEA electronic annotation; ISS sequence or structural similarity

Genes annotated directly (3):
- ADAM10 (ADAM metallopeptidase domain 10): involved in, IEA
- HYAL2 (hyaluronidase 2): involved in, ISS
- NFKBIZ (NFKB inhibitor zeta): involved in, IEA

Further genes annotated to more specific terms (1):
- DYSF (dysferlin)
